Organism: Danio rerio
Source: Gene Ontology annotations
Aspect: molecular function
Evidence codes: IEA electronic annotation

Genes annotated directly (2):
- gxylt1a (glucoside xylosyltransferase 1a): enables, IEA
- gxylt1b (glucoside xylosyltransferase 1b): enables, IEA

GO term: UDP-D-xylose:beta-D-glucoside alpha-1,3-D-xylosyltransferase activity
Catalyzes the reaction: UDP-alpha-D-xylose + [protein with EGF-like domain]-3-O-(beta-D-glucosyl)-L-serine = UDP + [protein with EGF-like domain]-3-O-(alpha-D-xylosyl-(1->3)-beta-D-glucosyl)-L-serine.
Identifier: GO:0140563
Parent terms: is a UDP-xylosyltransferase activity
